Organism: Rattus norvegicus
Source: Alliance of Genome Resources disease annotations
Evidence codes: IEA electronic annotation

Associated genes (4):
- Ccr2 (C-C motif chemokine receptor 2): marker via orthology, IEA based on CCR2 (Hsa)
- Ccl7 (C-C motif chemokine ligand 7): marker via orthology, IEA based on CCL7 (Hsa)
- Ccl12 (C-C motif chemokine ligand 12): marker via orthology, IEA based on CCL7 (Hsa)
- Ccr3 (C-C motif chemokine receptor 3): marker via orthology, IEA based on CCR3 (Hsa)

Disease: periapical granuloma
Chronic nonsuppurative inflammation of periapical tissue resulting from irritation following pulp disease or endodontic treatment.
Identifier: DOID:4617
Synonyms: apical granuloma; chronic nonsuppurative apical periodontitis; chronic nonsuppurative periapical periodontitis; Dental Granuloma; Dental Granulomas; Periapical Granulomas
Parent terms: is a periapical periodontitis
